hypertrophic cardiomyopathy 8
Rattus norvegicus, Rat Genome Database disease ontology annotations

A familial hypertrophic cardiomyopathy that has material basis in homozygous or heterozygous mutation in the MYL3 gene.

Identifier: DOID:0110314
Synonyms: cardiomyopathy, familial hypertrophic, 8; cardiomyopathy hypertrophic mid-left ventricular chamber type 1; CMH8
Parent terms: is a familial hypertrophic cardiomyopathy
Evidence codes: ISO sequence orthology

Genes annotated directly (1):
- Myl3 (myosin light chain 3): ISO from CTD; ISO from OMIM; ISO from ClinVar PMID:10948063
